cognitive impairment - coarse facies - heart defects - obesity - pulmonary involvement - short stature - skeletal dysplasia syndrome
Homo sapiens, GenCC gene-disease validity submissions

Identifier: MONDO:0014609

Genes (1):
- AFF4 (ALF transcription elongation factor 4): strong (autosomal dominant, Illumina) PMID:25730767 PMID:31058441; strong (autosomal dominant, Labcorp Genetics (formerly Invitae)) PMID:15459319 PMID:25730767; supportive (autosomal dominant, Orphanet) PMID:25730767; definitive (autosomal dominant, G2P) PMID:25730767; 1 more
